PMC4147899-supp Btu446 Schacht Supplementary Material Revised final.pdf-4-MZF1 MZF1
Homo sapiens, Enrichr library Rummagene transcription factors

Study: PMC4147899
Set type: gene sets mined from supplementary tables of open-access papers
Resource: https://rummagene.com/

Genes (34):
- ATF5 (activating transcription factor 5)
- BARX2 (BARX homeobox 2)
- BMAL2 (basic helix-loop-helix ARNT like 2)
- CREB3L3 (cAMP responsive element binding protein 3 like 3)
- CTCF (CCCTC-binding factor)
- DLX3 (distal-less homeobox 3)
- DLX5 (distal-less homeobox 5)
- ETV2 (ETS variant transcription factor 2)
- FOXE1 (forkhead box E1)
- GTF2IRD1 (GTF2I repeat domain containing 1)
- IRF7 (interferon regulatory factor 7)
- IRF9 (interferon regulatory factor 9)
- KLF10 (KLF transcription factor 10)
- KLF3 (KLF transcription factor 3)
- MEF2D (myocyte enhancer factor 2D)
- MYF6 (myogenic factor 6)
- NCOA1 (nuclear receptor coactivator 1)
- NCOA2 (nuclear receptor coactivator 2)
- NFKB2 (nuclear factor kappa B subunit 2)
- NPAS2 (neuronal PAS domain protein 2)
- NR1D2 (nuclear receptor subfamily 1 group D member 2)
- NRF1 (nuclear respiratory factor 1)
- PAX3 (paired box 3)
- PML (PML nuclear body scaffold)
- PROX1 (prospero homeobox 1)
- SOX4 (SRY-box transcription factor 4)
- SPIB (Spi-B transcription factor)
- TBXT (T-box transcription factor T)
- TCF21 (transcription factor 21)
- TFAP4 (transcription factor AP-4)
- WDR5 (WD repeat domain 5)
- YBX3 (Y-box binding protein 3)
- ZBTB7B (zinc finger and BTB domain containing 7B)
- ZFHX3 (zinc finger homeobox 3)
